# Tmem135

Organism: Mus musculus
Source: miEAA, miRTarBase mature

microRNAs (6):
mmu-miR-149-5p, mmu-miR-181a-5p, mmu-miR-24-3p, mmu-miR-26a-5p, mmu-miR-324-3p, mmu-miR-425-5p
